CCDC17 (coiled-coil domain containing 17)
Homo sapiens, ChEA3 tissue library, muscle

Content: genes co-expressed with the factor in samples of this tissue

Co-expressed genes (299):
PCNT, STAG3, ZXDC, ITGAD, ABCC5, UCN, BEST3, CNNM3, FAM181A, USP6, SLC16A10, CLTCL1, SSH2, ZBTB16, TMPRSS5, IP6K3, PPM1L, CH17-472G23.4, KIAA1217, HDAC4, TBC1D8, TP63, RALGAPA2, USP54, ATP1A2,
DAPK2, UBAP1L, MYO18A, TACC2, RPL7P3, COL4A3, MAP4K1, ATP6V0A1, SMYD4, CECR2, NODAL, MYO18B, PEX5L, PRODH, CASTOR3P, OSBPL6, SLC8A3, STAG3L5P, RTP3, ZBTB43, ZZEF1, AVIL, MAST2, CAMSAP1, CES3,
EGF, MCF2L, DNHD1, PRDM10, SVIL, LRRC30, WDR91, SPTB, FAM184B, CFAP100, RP5-966M1.6, POLR3E, SCN4A, PPFIBP2, DENND2C, STAG3L3, YBX2, MYPN, MTMR3, RYR1, DDI2, SLC7A6, GREB1L, PFKFB2, SLC25A6P5,
PPARGC1B, KDM7A, CLASP1, AMOTL1, CRY2, AMY2B, TMCC3, DPEP2, OTUD7B, TPO, KRT42P, TRPV1, PDE7A, CEP68, AC006978.6, ANKRD39, PLA2G4C, MKRN5P, PDE4DIP, ITIH4, ACACB, CORO6, DGKZ, NEU3, ADCY2,
RREB1, UNGP3, ZCCHC2, CACNA1S, ATP1A4, PER1, ESR2, FBXO32, DCAF8, PADI2, FHIP1A, AFF1, RORA, LONRF3, IL6R, KIF1B, PRMT7, SLC36A2, MYOM2, UNC13B, RP11-46I8.4, EYA4, IL12RB2, ADPRHL1, CYREN,
ATCAY, ZBTB48, PFKM, BMP2KL, PPIP5K1, CLIP1, RBFOX1, SLC22A5, TRIM54, EZH1, ALPK3, PDE4D, RILPL1, OBSCN, HSPBAP1, SYNE2, RPL18AP2, CXCR6, DGKD, GTF2IRD1, PARD3, STYXL2, RP11-392A14.9, SYTL3, MAP4,
ABCA5, SOX6, SYT2, PDLIM3, STON2, SPATA31G1, ALS2CL, ARPP21, SFMBT1, RP11-129G17.2, LRRC37A2, MYF6, CPEB4, CAND2, MAPT, LRRC66, SH3RF2, KLHL30, MAP3K14, AC017028.1, VPS13D, KALRN, NRAP, FCSK, HERC2,
PER2, FLCN, IKBKB, SLC49A4, FBXO42, DYRK1A, PATJ, BCL6, GPHN, PSME4, NRF1, CLCN4, SLC52A1, USP13, FANCC, PVRIG, ACOT8, NEB, ASB8, TMEM140, MYOM3, CLCN1, MAU2, THRB, PALMD,
RP13-36G14.3, SLC25A25, RIF1, DIP2A, USP31, RP11-175B9.2, B3GALNT2, RBM33, LIMCH1, FAM193A, STAG3L2, AC013461.1, DIAPH1, ASB2, PPP1R3E, LARP4B, ABHD1, RP11-730A19.5, PILRB, KLHL33, CYB5R2, RAPGEF3, PCDHGB8P, GS1-115G20.2, GPATCH8,
TMEM178B, ADRB2, ECPAS, STH, HECTD4, RMND5A, EPHB1, INSR, HYPK, AMPD3, RAD52, CMYA5, WDR37, EGLN1, RP11-274B21.1, DMD, CYTH1, P2RY2, HTT, CIITA, ATOSA, ACSS2, RASGRP3, MROH5, FBXO34,
TNRC6C, RNF115, RP11-613M10.8, ESR1, RSKR, MRRF, BTNL8, ELMOD3, RPS6KL1, ASPSCR1, PLCD4, AKAP6, TXLNB, HECTD1, USP24, CTB-50L17.14, MMRN2, CTD-3088G3.8, MSANTD1, CDH23, MTUS1, COQ8A, DNAH1, ATG14, GTF2IRD2B,
STAT5B, RBPMS2P1, SCHIP1, TRAPPC9, ATXN7L2, KANSL3, SMG1P4, C10orf71, HOMER2, DHRS7, F8, CEP85, HIVEP2, MAVS, RP11-57K17.1, GIMAP5, LRRFIP2, USF3, KMT2C, RP11-383J24.2, PCBD2, MTR, PFKFB1, SLC47A1
